PD227894
Homo sapiens, Probes & Drugs

Targets (8):
- GAA (alpha glucosidase): biochemical pActivity 5.4
- MAPT (microtubule associated protein tau): biochemical pActivity 4.68
- KMT2A (lysine methyltransferase 2A): biochemical pActivity 4.45
- PPP1CA (protein phosphatase 1 catalytic subunit alpha): biochemical pActivity 5.07
- HTT (huntingtin): biochemical pActivity 5.1
- AMPC: biochemical pActivity 4.05
- SKA: biochemical pActivity 6.49
- RORC (RAR related orphan receptor C): biochemical pActivity 4.9
